Gene list: MP:0009648 abnormal superovulation
Species: Mus musculus
Database: Enrichr library MGI Mammalian Phenotype 2017
Set type: genes associated with a phenotype

Genes (10):
Eef2k, Esr1, Esr2, Fkbp4, Gja1, Il33, Nr1h3, Ptger2, Ptgs2, Tbpl2
